Relations of Homo sapiens SCGB1B2P in curated interaction databases, through Pathway Commons

SCGB1B2P interacts with VIRMA (BioGRID) [PMID 29507755].